Organism: Homo sapiens
Source: Enrichr library Descartes Cell Types and Tissue 2021
Set type: marker genes of a cell type
Resource: https://descartes.brotmanbaty.org/bbi/human-gene-expression-during-development/

Genes (191):
FBXO40, RPL17P22, LGALSL, ITGB3, PPBP, KCNQ4, PCP2, GUCY1B1, TFR2, ITGB1BP2, LGALS12, ANKRD55, UNC45B, TNFSF4, FERMT3, LRP12, CR1L, LAT, GMPR, FAM110A, TUBA8, TBXA2R, GCSAML, RGS18, LYG2,
THBS1, EXOC3L4, RAP1B, MEIS3P2, SSX2IP, E2F1, AKAP19, PTCRA, RUFY1, WFDC1, EXOC3L2, RN7SL30P, NT5C3A, RNU6-892P, ING5, NEXN, LINC00504, MLC1, RILP, GP5, MYOM1, LEFTY1, SNORA69, RAB37, PTGIR,
TRIM58, VIL1, LINC00989, CTNS, EGF, EFCAB13, PRKAR2B, LINC00534, RBPMS2, NICN1-AS1, NRGN, SYTL4, SLC39A3, MYLK3, ITGA2B, RN7SL452P, INHBA-AS1, KCNA2, SRC, PTGER3, CNST, BMP6, VCL, ZNF792, GP6,
KEL, MPL, MOB3C, P2RX1, RUFY4, HEMGN, TMEM91, WHAMMP2, OR2W3, TNNI3, HGD, DNM3, ZFPM1, NT5M, BBC3, RTN2, DGKG, RN7SL171P, LINC00642, RAB27B, HPSE, GPRC6A, PLXNB3, ENDOD1, CMTM2,
ADAM5, LTBP1, CCR4, CXCL3, ATP2C1, RHAG, BEND2, ZYX, HYAL3, GP9, MCEMP1, MFSD2B, SELP, AQP10, HERC2P4, CD226, TUBB1, MACIR, HEXIM2, ACRBP, OPLAH, CACNA1F, SMOX, TGFB1, CXCR2P1,
F2R, SUCNR1, GFI1B, RPS4XP11, PLEK, MEP1B, RHD, XIRP2, HTR2A, ILK, PF4, RIPOR3, GAS2L1, TAL1, NFE2, F2RL3, SCN4A, MARCHF2, TMSB4Y, PDE3A, TSPAN32, SPATA16, PDLIM7, MAX, MPP1,
TRAPPC3L, LINC00867, NLK, STRIP2, DGKD, CHRNA2, SLCO1B3, PLEKHF2, LY6G6F, TREML1, MPIG6B, TLN1, SLC2A3, HBD, P2RY1, ANK1, CLEC1B, FLNA, H2BC15, GP1BA, DYTN, MYO18B, NBEAL2, XK, LYL1,
TMCC2, CMTM5, MEGT1, ENPP7P10, C11orf21, UBL4A, GATA1, SLCO1B7, ADCY6, CD84, KIAA0513, MFAP3L, ANKRD9, CTSA, MORC1, THA1P

Set: Megakaryocytes in Lung
